PD218022
Homo sapiens, Probes & Drugs

Targets (5):
- ACHE (acetylcholinesterase (Yt blood group)): biochemical pActivity 6.5
- BCHE (butyrylcholinesterase): biochemical pActivity 6.34
- HSD17B10 (hydroxysteroid 17-beta dehydrogenase 10): biochemical pActivity 4.6
- TP53 (tumor protein p53): biochemical pActivity 4.95
- AMPC: biochemical pActivity 6.2
